CHKB-DT
Homo sapiens, Enrichr library lncHUB lncRNA Co-Expression

Set type: genes whose expression correlates most with the named gene across public RNA-seq samples
Resource: https://amp.pharm.mssm.edu/lnchub/

Genes (100):
TIMM10 COMMD4 PGP RPP21 TMEM160 ZNHIT1 YDJC PAM16 TMEM256 CATSPERH PUSL1 C19orf73 MRPS15 MICOS13 RAD9A PSMB3 NR2C2AP LENG1 MRPL27 ZNHIT2 MRPL55 ANTKMT PYCR3 MRPL11 BOLA2
LAMTOR2 AP2S1 C11orf98 NDUFA3 LSMEM2 CCDC142 BOLA2B METTL26 RRP7A SAC3D1 SCAND1 BOLA2-SMG1P6 MRPL12 NDUFB1 ATP5F1D PSMG3 EMC6 TEDC1 MCAT TRIM39-RPP21 UFSP1 LBHD1 TIMM8B UQCR10 NDUFB10
DPM3 NDUFS8 YIF1A ELOB NDUFS6 SDHAF2 EXOSC4 ANAPC11 DNLZ CDPF1 NDUFAF8 ROMO1 ZFPL1 AURKAIP1 RNF181 RPS19BP1 TMEM223 TRPT1 OXLD1 POP7 SURF2 BOLA3 NDUFA11 LAGE3 PET100
POP5 LAMTOR4 MRPS34 FAM174C FKBPL REX1BD MRPL28 POLR2J NAA38 SDF2L1 MRPL52 MRPL53 COMTD1 MRPL23 ATP5MJ ZNF593 CHCHD5 EMC9 BCL7C UQCC3 ETV2 BRMS1 NAA10 POLR2L TRAPPC5
